Organism: Danio rerio
Source: Alliance of Genome Resources disease annotations
Evidence codes: IEA electronic annotation

Associated genes (3):
- krt5 (keratin 5): implicated via orthology, IEA based on KRT74 (Hsa)
- krt8 (keratin 8): implicated via orthology, IEA based on KRT74 (Hsa)
- zgc:158846 (zgc:158846): implicated via orthology, IEA based on KRT74 (Hsa)

Disease: autosomal dominant woolly hair
A familial woolly hair syndrome that has material basis in heterozygous mutation in the KRT74 gene on chromosome 12q13.13.
Identifier: DOID:0111573
Synonyms: ADWH
Parent terms: is a autosomal dominant disease; is a familial woolly hair syndrome
